Organism: Homo sapiens
Source: Enrichr library PFOCR Pathways 2023
Set type: genes read from a pathway figure of a published paper
Resource: https://pfocr.wikipathways.org/

Genes (38):
IFNG, SCARB1, CIT, SIRT5, CCL5, IL25, BCL2L1, GGH, CAV1, GNB1, HMOX1, PPIA, RYBP-PS, F2RL1, RYBP, DDAH2, NDUFS3, EIF4B, CAMLG, PSEN2, ATF5, CD4, IGF2R, BRD4, IL22,
PLAT, PPIG, TBCB, COIL, CSNK2B, PRKACA, NEU1, NDUFA5, IL21, IL22B, PABPC1, SIGMAR1, RIPK1

Gene list: PMC7537965 F4
Study: PMC7537965
